# Leprosy

Organism: Homo sapiens
Source: Comparative Toxicogenomics Database

Marker or mechanism genes (9):
- TLR2 (toll like receptor 2): OMIM 246300
- SLC11A1 (solute carrier family 11 member 1): PMID 16597321
- LTA (lymphotoxin alpha): PMID 17353895
- TNFSF8 (TNF superfamily member 8): PMID 25320285
- CCDC88B (coiled-coil and HOOK domain protein 88B): PMID 25642632
- TLR1 (toll like receptor 1): OMIM 613223
- IL23R (interleukin 23 receptor): PMID 22019778
- RAB32 (RAB32, member RAS oncogene family): PMID 22019778
- BATF3 (basic leucine zipper ATF-like transcription factor 3): PMID 25642632

Identifier: MESH:D007918
